# Fluvastatin Action Pathway

Organism: Rattus norvegicus
Source: PathWhiz, Enrichment Map gene sets
Note: members projected from human orthologs

Genes (19):
Cyp51, Msmo1, Ebp, Dhcr24, Acat2, Pmvk, Sqle, Hmgcr, Mvd, Hsd17b7, Lss, Fdps, Tm7sf2, Fdft1, Ggps1, Soat1, Lipa, Idi1, Sc5d

Identifier: PW000274
